Organism: Canis lupus familiaris
Source: Gene Ontology annotations
Aspect: biological process
Evidence codes: IBA biological aspect of ancestor; IEA electronic annotation

Genes annotated directly (3):
- CIB3: involved in, IBA; IEA
- PSEN1 (presenilin 1): involved in, IBA; IEA
- SELENON (selenoprotein N): involved in, IBA; IEA

Genes annotated directly: involved in, IEA (17):
ABCC6 ALPL CALB1 CALHM5 CIB2 CYP27B1 FAM20A FGF23 JPH2 NT5E PSEN2 SLC24A4 TMTC2 TRPV5 WFS1 WNK4 ZNHIT1

Further genes annotated to more specific terms (123):
TMEM64 CCL3 ANXA6 KCNH1 LETM1 HTR2B PTH1R DRD3 FATE1 TMEM178A EDN3 TRPA1 HCRTR2 ATP2B4 ATP13A5 CAV2 CALCB CDH5 MICU1 ATP2C1 SLC24A3 CASR F2 SLC30A1 MICU3
PACS2 GCM2 CACNA1D CRSP-2 TGM2 HRC ATP2B2 TRPC4 ATP1B1 TUNAR CALB2 TPCN2 HTR2C A0A8I3MUS1 VAPB TRPC6 C19orf12 CDH23 STC1 MICU2 CCL8 NPPC ATP2B1 MCU STC2
SLC8B1 ATP2A2 SV2B TRPV4 VPS54 STOML2 CACNB2 SLC24A5 STIM1 EDNRA MCUB CASQ2 CRSP-4 TMEM165 WNT5A RYR2 KCTD17 CAV1 TRPC2 SYNPO HCRTR1 THADA PTH CCDC47 SLC25A23
RMDN3 ATP13A1 ATP13A2 SLC8A3 BAK1 SLC8A1 PLN SLC24A2 DRD4 SLC35G1 SPPL2C ATP2B3 CCR1 HERPUD1 SCGN STIM2 TMCO1 SMDT1 EDN2 ATP13A3 ATP13A4 TSPOAP1 CRSP-3 SELENOK TRPC1
ASPH PDZD8 CD40 MAIP1 GRID2IP TRPC7 SLC24A1 EDN1 TMEM203 KCNK16 TRPC5 CALCA MCUR1 TRPC3 CAV3 DMTN DHRS7C CACNA1A AFG3L2 PKHD1 RYR1 CHERP RYR3

GO term: calcium ion homeostasis
Any process involved in the maintenance of an internal steady state of calcium ions within an organism or cell.
Identifier: GO:0055074
Synonyms: regulation of calcium ion concentration
Parent terms: is a monoatomic cation homeostasis; is a inorganic ion homeostasis
Child terms with annotated genes: intracellular calcium ion homeostasis (126)
